InterPro Predicted Protein Domain Annotations
Organism: Homo sapiens
Source: Harmonizome
Protein domains predicted for gene products based on sequence similarity to known domain signatures

## Cathelicidin, conserved site
Genes: CAMP

## Proteinase inhibitor I25A, stefin A
Genes: CSTA, CSTB

## WASH complex, subunit CCDC53
Genes: WASHC3

## Terpene synthase, conserved site
Genes: LSS

## Tumour necrosis factor receptor 13C
Genes: TNFRSF13C

## NOPS
Genes: NONO, PSPC1, SFPQ

## 60S ribosomal protein L4, C-terminal domain
Genes: RPL4

## Enolase C-terminal domain-like
Genes: ENO1, ENO2, ENO3, ENOSF1

## Matrix metalloproteinase-20
Genes: MMP20

## Ribosome biogenesis protein RLP24
Genes: RSL24D1

## tRNA-i(6)A37 modification enzyme MiaB
Genes: CDK5RAP1

## Gap junction delta-2 protein (Cx36)
Genes: GJD2

## Membrane-associated diazepam binding inhibitor
Genes: ACBD5

## Sec8 exocyst complex component specific domain
Genes: EXOC4

## Peptidyl-tRNA hydrolase, conserved site
Genes: PTRH1

## Amyloidogenic glycoprotein, E2 domain
Genes: APLP1, APLP2, APP

## Tex-like protein, N-terminal
Genes: SRBD1

## Uncharacterised conserved protein UCP037956, zinc finger Ran-binding
Genes: ZRANB2

## Zinc finger, N-recognin, metazoa
Genes: UBR1, UBR2, UBR5

## GPCR, family 2, brain-specific angiogenesis inhibitor
Genes: ADGRB1, ADGRB2, ADGRB3

## DNA-directed DNA polymerase, family A, palm domain
Genes: POLG, POLN, POLQ

## DNA topoisomerase, type IIA, subunit A/ C-terminal, alpha-beta
Genes: TOP2A, TOP2B

## Thyroid hormone receptor-associated protein 3
Genes: THRAP3

## Chloride intracellular channel protein 2
Genes: CLIC2

## Fibroblast growth factor receptor 1/4
Genes: FGFR1

## Ribosomal protein L21e, conserved site
Genes: RPL21

## Nuclear factor of activated T-cells 1
Genes: NFATC1

## ApoC-II domain
Genes: APOC2

## Vacuolar protein sorting-associated, VPS28
Genes: VPS28

## Ribosomal protein L7/L12, C-terminal/adaptor protein ClpS-like
Genes: MRPL12, UBR1, UBR2

